ZALEPLON
Homo sapiens, DGIdb

Targets (4):
- GABRG2 (gamma-aminobutyric acid type A receptor subunit gamma2): positive modulator; ChEMBL
- GABRA1 (gamma-aminobutyric acid type A receptor subunit alpha1): positive modulator; ChEMBL, TEND, TTD, TdgClinicalTrial
- TSPO (translocator protein): TEND, TdgClinicalTrial
- GABRB1 (gamma-aminobutyric acid type A receptor subunit beta1): positive modulator; ChEMBL
